distal hereditary motor neuropathy type 7
Homo sapiens, GenCC gene-disease validity submissions

Identifier: MONDO:0015355

Genes (2):
- SLC5A7 (solute carrier family 5 member 7): supportive (autosomal dominant, Orphanet) PMID:23141292
- DCTN1 (dynactin subunit 1): supportive (autosomal dominant, Orphanet) PMID:12627231
